Organism: Mus musculus
Source: Mouse Genome Informatics, Mammalian Phenotype annotations of single-gene genotypes

Genes whose perturbation gives this phenotype (9):
- Ps (polysyndactyly): Ps/Ps PMID:4309830
- Jag2 (jagged 2): Jag2<tm1Grid>/Jag2<tm1Grid> PMID:9531541
- jt (joined toes): jt<Ectr>/jt<Ectr> PMID:5947645
- Hoxa13 (homeobox A13): Hoxa13<tm1Ipc>/Hoxa13<tm1Ipc> PMID:8898214; Hoxa13<tm2Ipc>/Hoxa13<tm2Ipc> PMID:8898214
- Sfn (stratifin): Sfn<Er>/Sfn<Er> PMID:6746880
- Os (oligosyndactylism): Os/Os<+>
- Cox5b (cytochrome c oxidase subunit 5B): Cox5b<tm2b(EUCOMM)Hmgu>/Cox5b<tm2b(EUCOMM)Hmgu>
- Gli3 (GLI-Kruppel family member GLI3): Gli3<Xt-J>/Gli3<Xt-J> PMID:8387379; Gli3<Xt-J>/Gli3<+> PMID:8387379
- Tbx3 (T-box 3): Tbx3<tm1Pa>/Tbx3<tm1Pa> PMID:12668638

Phenotype: abnormal embryonic autopod plate morphology
any structural anomaly of transient  developing limb structure that forms by expansion of the distal end of the limb paddle and will give rise to the pedal appendages (e.g. hand, foot, paw)
Identifier: MP:0004576
Synonyms: abnormal limb plate morphology
Parent terms: is a abnormal limb development
